multi-pass translocon complex
Rattus norvegicus, Gene Ontology annotations

A protein complex that mediates the insertion of multi-pass transmembrane proteins into endoplasmic reticulum (ER) membrane. Substrates enter via the lateral gate of the Sec61 translocon. The complex comprises the GEL subcomplex (composed of RAB5IF/OPTI and TMCO1), the BOS subcomplex (composed of NCLN/Nicalin, NOMO and TMEM147) and the PAT subcomplex (composed of WDR83OS/Asterix and CCDC47).

Identifier: GO:0160064
Synonyms: MPT complex
Parent terms: is a ER membrane insertion complex
Aspect: cellular component
Evidence codes: IEA electronic annotation; ISO sequence orthology; ISS sequence or structural similarity

Genes annotated directly (6):
- Ccdc47 (coiled-coil domain containing 47): part of, ISS; IEA; ISO
- Ncln (nicalin): part of, ISS; IEA; ISO
- Nomo1 (nodal modulator 1): part of, IEA; ISO
- Rab5if (RAB5 interacting factor): part of, IEA; ISO
- Tmco1 (transmembrane and coiled-coil domains 1): part of, ISS; IEA; ISO
- Tmem147 (transmembrane protein 147): part of, ISO
